Organism: Homo sapiens
Source: Harmonizome dataset ENCODE Transcription Factor Targets (part 2 of 3)
Set type: transcription factor
Association: target gene-transcription factor associations by binding of transcription factor near transcription start site of gene
Measurement: transcription factor DNA-binding by ChIP-seq

Genes, continued:
HSD11B1L, HSD17B11, HSD17B12, HSD3B7, HSDL2, HSF1, HSF2BP, HSF4, HSH2D, HSP90AB1, HSP90B1, HSPA12B, HSPA2, HSPA4, HSPA4L, HSPA5, HSPA8, HSPA9, HSPB1, HSPB6, HSPBAP1, HSPD1, HSPE1, HSPE1-MOB4, HTR1A,
HTR5A, HTRA2, HTRA4, HTT, HTT-AS, HUS1, HUWE1, HYAL3, HYCC2, HYI, HYOU1, HYPK, IAH1, IARS1, IBA57, IBTK, ICAM1, ICAM2, ICAM4, ICE1, ICE2, ICOSLG, ID2, ID3, IDE,
IDH3A, IDH3B, IDI1, IDI2-AS1, IER2, IER3, IER3IP1, IER5, IFI16, IFI30, IFIH1, IFITM1, IFNAR1, IFNAR2, IFNGR1, IFRD2, IFT172, IFT22, IFT25, IFT38, IFT46, IFT52, IFT56, IFT70B, IFT74,
IFT80, IGDCC4, IGF2BP3, IGF2R, IGFLR1, IGHMBP2, IK, IKBIP, IKBKB, IKZF1, IKZF2, IKZF3, IL10RA, IL10RB, IL11RA, IL12RB1, IL18BP, IL21R, IL22RA2, IL23R, IL2RB, IL2RG, IL40, IL4I1, IL6ST,
IL7, ILDR1, ILF2, ILF3, ILK, IMMP1L, IMMT, IMP3, IMP4, IMPA1, IMPDH2, INAFM1, ING1, ING3, ING4, ING5, INKA1, INKA2, INO80B, INO80B-WBP1, INO80C, INO80D, INO80E, INPP5D, INPP5E,
INPP5F, INPP5K, INSIG1, INSM2, INTS1, INTS10, INTS12, INTS13, INTS14, INTS15, INTS2, INTS4, INTS5, INTS6, INTS7, INTS9, IP6K1, IPCEF1, IPMK, IPO13, IPO4, IPO7, IPO9, IPPK, IQCB1,
IQCC, IQCE, IQCH, IQCN, IQGAP2, IRAG1-AS1, IRAG2, IRAK1, IRAK1BP1, IRAK4, IREB2, IRF1, IRF2, IRF2BP1, IRF2BP2, IRF2BPL, IRF3, IRF4, IRF5, IRF7, IRF8, IRF9, IRGM, IRGQ, ISCU,
ISG15, ISG20, ISG20L2, ISOC1, IST1, ISY1, ISY1-RAB43, ISYNA1, ITFG2, ITGA4, ITGAL, ITGAV, ITGAX, ITGB1, ITGB1BP1, ITGB1BP2, ITGB3, ITGB3BP, ITGB7, ITGB8, ITPA, ITPK1-AS1, ITPKB, ITPKC, ITPR1,
ITPR2, ITPR3, ITPRIPL1, ITSN2, IVL, IVNS1ABP, IWS1, IYD, IZUMO4, JADE1, JADE2, JAGN1, JAK2, JAK3, JMJD1C, JMJD4, JMJD6, JMJD7, JMJD7-PLA2G4B, JMJD8, JOSD1, JOSD2, JPH4, JPT1, JPT2,
JPX, JTB, JUN, JUNB, JUND, KANSL1L, KANSL2, KANSL3, KARS1, KAT5, KAT6A, KAT6B, KAT7, KAT8, KATNA1, KATNBL1, KAZALD1, KBTBD2, KBTBD4, KBTBD6, KBTBD7, KBTBD8, KCMF1, KCNC3, KCND1,
KCNIP2, KCNK7, KCNMB2, KCNN4, KCTD11, KCTD18, KCTD20, KCTD5, KCTD9, KDELR1, KDM1A, KDM1B, KDM2A, KDM3A, KDM3B, KDM4A, KDM4B, KDM4C, KDM5A, KDM5C, KDSR, KEAP1, KGD4, KHDC4, KHDRBS1,
KHK, KHNYN, KHSRP, KIAA0319L, KIAA0586, KIAA0753, KIAA0825, KIAA1143, KIAA1958, KIF11, KIF13A, KIF15, KIF18B, KIF20A, KIF20B, KIF21A, KIF21B, KIF22, KIF27, KIF2A, KIF2C, KIF3B, KIF9, KIFBP, KIFC3,
KLC2, KLC3, KLC4, KLF10, KLF12, KLF13, KLF6, KLF7, KLHDC10, KLHDC2, KLHDC4, KLHDC9, KLHL11, KLHL12, KLHL18, KLHL20, KLHL21, KLHL24, KLHL27, KLHL28, KLHL6, KLHL8, KLKP1, KLLN, KLRD1,
KMO, KMT2C, KMT2D, KMT2E, KNL1, KNSTRN, KNTC1, KPNA5, KPNA6, KPNB1, KPTN, KRABD5, KRI1, KRR1, KRTAP21-3, KRTCAP2, KSR1, KTI12, KXD1, KYAT3, L3MBTL2, LAGE3, LAMC1, LAMP1, LAMP3,
LAMTOR1, LAMTOR2, LAMTOR3, LAMTOR4, LAMTOR5, LANCL2, LAP3, LAPTM4A, LAPTM5, LARP1B, LARP4, LARP7, LARS1, LAS1L, LASP1, LAT2, LATS1, LAX1, LBH, LBX2, LCAT, LCK, LCLAT1, LCMT2, LCP1,
LDAH, LDHA, LDHB, LDLR, LEAP2, LEKR1, LEMD2, LEMD3, LENEP, LENG1, LENG8, LENG9, LETM1, LETM2, LETMD1, LGALS1, LGALS17A, LHB, LIAS, LILRB1, LIMD1, LIMD2, LIME1, LIN52, LIN54,
LIN7B, LIN7C, LIN9, LINC00029, LINC00200, LINC00235, LINC00265, LINC00273, LINC00309, LINC00324, LINC00339, LINC00426, LINC00467, LINC00471, LINC00515, LINC00526, LINC01465, LINC01547, LINC01550, LINC01816, LINC02860, LINC02878, LINC02909, LINC03033, LINC03042,
LINGO3, LIPH, LIPT1, LLPH, LMAN2, LMBR1, LMBRD1, LMF2, LMNB1, LMO2, LNP1, LNPEP, LNPK, LOC100128164, LOC100128573, LOC100128682, LOC100129034, LOC100129046, LOC100129083, LOC100129148, LOC100129361, LOC100129518, LOC100129917, LOC100130093, LOC100130451,
LOC100130691, LOC100130872, LOC100130950, LOC100130987, LOC100130992, LOC100131564, LOC100131655, LOC100131691, LOC100132352, LOC100132356, LOC100132891, LOC100133315, LOC100268168, LOC100270746, LOC100287015, LOC100287036, LOC100287042, LOC100288069, LOC100288842, LOC100288846, LOC100289230, LOC100289361, LOC100289495, LOC100289511, LOC100499194,
LOC100499489, LOC100505549, LOC100505622, LOC100505658, LOC100505666, LOC100506083, LOC100506207, LOC100506469, LOC100506548, LOC100506713, LOC100506746, LOC100506801, LOC100506804, LOC100507053, LOC100507156, LOC100507217, LOC100507250, LOC100507346, LOC100507462, LOC100507501, LOC100507557, LOC100507564, LOC100507577, LOC100507600, LOC100507634,
LOC100630918, LOC145783, LOC148413, LOC153684, LOC155060, LOC256880, LOC257396, LOC283070, LOC283710, LOC284023, LOC284648, LOC286059, LOC286190, LOC286367, LOC339803, LOC339807, LOC344967, LOC374443, LOC391322, LOC400958, LOC401052, LOC440028, LOC440600, LOC440700, LOC63930,
LOC643770, LOC644656, LOC644961, LOC645513, LOC646626, LOC646862, LOC648987, LOC652276, LOC728175, LOC728613, LOC728743, LOC729603, LOC81691, LOC91450, LOC93622, LOH12CR2, LONP1, LOXL3, LPAR2, LPAR5, LPCAT3, LPCAT4, LPXN, LRBA, LRCH1,
LRCH3, LRCH4, LRFN4, LRIF1, LRIG2, LRP10, LRP2BP, LRP8, LRPAP1, LRPPRC, LRR1, LRRC20, LRRC24, LRRC27, LRRC28, LRRC34, LRRC37A3, LRRC3C, LRRC40, LRRC41, LRRC42, LRRC43, LRRC56, LRRC59, LRRC61,
LRRC73, LRRC8B, LRRFIP2, LRRIQ3, LRRN3, LRSAM1, LRWD1, LSG1, LSM1, LSM11, LSM12, LSM14A, LSM3, LSM4, LSM7, LSP1, LSR, LTA4H, LTAP1, LTB4R, LTB4R2, LTC4S, LTN1, LTO1, LTV1,
LUC7L, LUC7L2, LUC7L3, LXN, LY75, LY75-CD302, LY86, LY9, LYL1, LYN, LYPLA2, LYRM1, LYRM2, LYSMD1, LYSMD3, LYST, LZIC, LZTFL1, LZTR1, M6PR, MAB21L4, MACIR, MAD1L1, MAD2L1, MAD2L1BP,
MADD, MAEA, MAF1, MAGOH, MAGOHB, MAIP1, MAK, MAK16, MALAT1, MALSU1, MALT1, MAMDC4, MAML1, MAML2, MAMSTR, MAN1A1, MAN1B1, MAN2A2, MAN2B1, MAN2C1, MANBAL, MAP1LC3B, MAP1LC3B2, MAP2K1, MAP2K2,
MAP3K10, MAP3K11, MAP3K12, MAP3K14, MAP3K5, MAP3K6, MAP3K7, MAP3K8, MAP4, MAP4K1, MAP4K2, MAPDA, MAPK1, MAPK13, MAPK14, MAPK1IP1L, MAPK6, MAPK7, MAPK8IP3, MAPKAP1, MAPKAPK5, MAPKAPK5-AS1, MAPKBP1, MARCHF3, MARCHF6,
MARCHF7, MARCKS, MARCKSL1, MARS1, MARVELD2, MAST2, MAST3, MASTL, MAT2A, MATR3, MAU2, MAZ, MBD1, MBD2, MBD3, MBD5, MBD6, MBLAC1, MBLAC2, MBNL1, MBOAT7, MBP, MBTD1, MBTPS1, MC1R,
MCAT, MCCC1, MCCC2, MCCD1, MCEE, MCFD2, MCL1, MCM2, MCM3, MCM3AP, MCM4, MCM5, MCM6, MCM7, MCM8, MCMBP, MCOLN1, MCOLN2, MCPH1, MCRS1, MCTS1, MCTS2, MCU, MCUB, MCUR1,
MDC1, MDH1, MDH1B, MDH2, MDK, MDM2, MDM4, MDN1, MDP1, MEAF6, MEAK7, MED1, MED10, MED11, MED13, MED16, MED17, MED18, MED19, MED20, MED22, MED23, MED26, MED28, MED29,
MED31, MED4, MED7, MEF2A, MEF2B, MEF2D, MEGF8, MEIG1, MEIS2, MELK, MELTF-AS1, MEMO1, MEPCE, MESD, METAP1, METAP1D, METAP2, METTL1, METTL13, METTL15, METTL16, METTL18, METTL21A, METTL23, METTL25,
METTL25B, METTL26, METTL2B, METTL5, METTL6, METTL8, METTL9, MEX3C, MFAP1, MFAP3, MFN1, MFN2, MFNG, MFSD1, MFSD11, MFSD12, MFSD2A, MFSD6L, MFSD8, MGA, MGAT1, MGAT2, MGAT5, MGC16275, MGC72080,
MGLL, MGME1, MGRN1, MIA-RAB4B, MIA2, MIB1, MIB2, MICAL1, MICOS10, MICOS10-NBL1, MICOS13, MICU2, MIDEAS, MIDN, MIER1, MIF, MIF4GD, MIIP, MIMS1, MINDY2, MINPP1, MIR103A2, MIR103B2, MIR107, MIR1181,
MIR1204, MIR1207, MIR1226, MIR1227, MIR1229, MIR1238, MIR1245A, MIR1245B, MIR1247, MIR1248, MIR1260B, MIR128-1, MIR1281, MIR1282, MIR1286, MIR1292, MIR1304, MIR132, MIR141, MIR142, MIR146A, MIR1470, MIR150, MIR1538, MIR1539,
MIR17, MIR17HG, MIR181A2HG, MIR18A, MIR1908, MIR191, MIR1913, MIR195, MIR19A, MIR19B1, MIR200C, MIR20A, MIR21, MIR212, MIR22HG, MIR23A, MIR23AHG, MIR24-2, MIR25, MIR27A, MIR2861, MIR29A, MIR29B1, MIR3124, MIR3138,
MIR3142, MIR3143, MIR3150A, MIR3150B, MIR3153, MIR3158-1, MIR3158-2, MIR3175, MIR3177, MIR3178, MIR3187, MIR3188, MIR3190, MIR3191, MIR3199-1, MIR3199-2, MIR320A, MIR339, MIR33B, MIR3613, MIR3615, MIR3648-1, MIR3651, MIR3652, MIR3655,
MIR3656, MIR3659, MIR365A, MIR3661, MIR3662, MIR3665, MIR3678, MIR3680-1, MIR3684, MIR3687-1, MIR3912, MIR3913-1, MIR3913-2, MIR3918, MIR3925, MIR3945, MIR3960, MIR425, MIR4258, MIR4278, MIR4285, MIR4321, MIR4322, MIR4323, MIR4426,
MIR4427, MIR4434, MIR4437, MIR4442, MIR4449, MIR4453, MIR4453HG, MIR4456, MIR4462, MIR4467, MIR4470, MIR4471, MIR4476, MIR4479, MIR4482, MIR4491, MIR4493, MIR4505, MIR4513, MIR4519, MIR4521, MIR4522, MIR4523, MIR4526, MIR4530,
MIR4532, MIR4632, MIR4638, MIR4645, MIR4647, MIR4649, MIR4651, MIR4658, MIR4659A, MIR4659B, MIR4665, MIR4674, MIR4678, MIR4687, MIR4690, MIR4707, MIR4708, MIR4713, MIR4721, MIR4724, MIR4727, MIR4734, MIR4736, MIR4738, MIR4745,
MIR4746, MIR4749, MIR4751, MIR4754, MIR4757, MIR4767, MIR486-1, MIR497, MIR497HG, MIR548C, MIR548Z, MIR564, MIR567, MIR573, MIR589, MIR600, MIR611, MIR612, MIR623, MIR630, MIR632, MIR636, MIR638, MIR639, MIR641,
MIR658, MIR663A, MIR718, MIR759, MIR762, MIR766, MIR92B, MIR933, MIRLET7D, MIRLET7I, MIS12, MIS18A, MIS18BP1, MITD1, MIX23, MKKS, MKLN1, MKNK1, MKNK2, MKRN2, MKS1, MLEC, MLF2, MLH1, MLH3,
MLLT1, MLLT11, MLLT6, MLST8, MLX, MMAA, MMAB, MMADHC, MMP23B, MMS19, MMS22L, MMUT, MNAT1, MNMIP1, MNT, MOB1A, MOB3A, MOB4, MOCS2, MOGAT2, MOGS, MON1A, MON1B, MON2, MORC3,
MORF4L1, MORF4L2, MOV10, MPC1, MPC2, MPDU1, MPEG1, MPHOSPH10, MPI, MPLKIP, MPND, MPPE1, MPV17, MPV17L2, MPZL3, MREG, MRFAP1, MRFAP1L1, MRI1, MRM1, MRM2, MRM3, MRNIP, MROH6, MROH8,
MRPL1, MRPL12, MRPL13, MRPL14, MRPL15, MRPL17, MRPL18, MRPL19, MRPL2, MRPL20, MRPL21, MRPL24, MRPL27, MRPL28, MRPL3, MRPL30, MRPL32, MRPL34, MRPL35, MRPL36, MRPL38, MRPL39, MRPL4, MRPL40, MRPL41,
MRPL42, MRPL44, MRPL45, MRPL46, MRPL47, MRPL48, MRPL49, MRPL51, MRPL53, MRPL54, MRPL55, MRPL57, MRPL58, MRPL9, MRPS10, MRPS11, MRPS12, MRPS14, MRPS15, MRPS16, MRPS17, MRPS18C, MRPS21, MRPS23, MRPS24,
MRPS25, MRPS26, MRPS27, MRPS28, MRPS31, MRPS33, MRPS34, MRPS35, MRPS5, MRPS6, MRPS7, MRRF, MRTFA, MRTO4, MS4A1, MS4A10, MS4A6A, MS4A7, MSC, MSH2, MSH3, MSH4, MSH6, MSL1, MSL2,
MSLNL, MSMO1, MSRB1, MST1, MST1P2, MSTO2P, MTA2, MTBP, MTCH1, MTDH, MTERF1, MTERF3, MTERF4, MTF1, MTF2, MTFR1L, MTFR2, MTG1, MTG2, MTHFD1, MTHFD2, MTHFS, MTIF2, MTIF3, MTMR14,
MTMR2, MTMR4, MTMR6, MTMR9, MTNAP1, MTO1, MTOR, MTR, MTREX, MTRF1, MTRF1L, MTRFR, MTTP, MTVR2, MTX2, MTX3, MUC1, MUS81, MUTYH, MVB12A, MVK, MX2, MXD1, MXD3, MYB,
MYBBP1A, MYBL1, MYBPC2, MYC, MYCBP, MYCBP2, MYD88, MYG1, MYH7B, MYH9, MYL12A, MYL12B, MYL5, MYL6, MYL6B, MYLK-AS1, MYNN, MYO15A, MYO19, MYO1D, MYO1G, MYO9A, MYO9B, MYRF-AS1, MZB1,
MZF1, MZT1, MZT2B, N4BP1, N4BP2, N4BP2L1, N4BP2L2, N4BP3, NAA15, NAA16, NAA38, NAA50, NAA80, NAB2, NABP1, NACA, NACC1, NADK, NAGK, NAGLU, NAIF1, NAMPT, NANOS1, NANP, NANS,
NAP1L1, NAPA, NAPEPLD, NAPRT, NAPSB, NARF, NARS1, NASP, NAT10, NAT14, NAXE, NBN, NBPF1, NBR1, NBR2, NCALD, NCAPD2, NCAPD3, NCAPG, NCAPG2, NCAPH2, NCBP1, NCBP2, NCBP3, NCDN,
NCF2, NCF4, NCK1, NCK2, NCKAP1L, NCKIPSD, NCLN, NCMAP, NCOA2, NCOA3, NCOA5, NCOA7, NCOR1, NCOR2, NCR2, NCRUPAR, NCSTN, NDC1, NDFIP1, NDFIP2, NDOR1, NDST2, NDUFA10, NDUFA11, NDUFA12,
NDUFA13, NDUFA2, NDUFA5, NDUFA6, NDUFA7, NDUFA9, NDUFAB1, NDUFAF1, NDUFAF3, NDUFAF4, NDUFAF5, NDUFAF6, NDUFAF7, NDUFAF8, NDUFB1, NDUFB10, NDUFB2, NDUFB3, NDUFB5, NDUFB6, NDUFB7, NDUFB9, NDUFC1, NDUFC2, NDUFC2-KCTD14,
NDUFS1, NDUFS3, NDUFS5, NDUFS6, NDUFS7, NDUFS8, NDUFV3, NEAT1, NECAB3, NECAP1, NECAP2, NEDD1, NEDD8, NEDD8-MDP1, NEDD9, NEIL1, NEIL3, NEK1, NEK10, NEK4, NEK6, NEK8, NEK9, NELFB, NEMF,
NEMP2, NENF, NEU1, NEU3, NEURL2, NEUROG2, NFAT5, NFATC3, NFATC4, NFE2L1, NFE2L2, NFKB1, NFKB2, NFKBIA, NFKBID, NFKBIE, NFKBIL1, NFKBIZ, NFS1, NFU1, NFX1, NFYA, NFYC, NGLY1, NGRN,
NHEJ1, NHERF1, NHLRC2, NHLRC3, NHP2, NIBAN1, NIBAN3, NICN1, NID1, NIF3L1, NINJ1, NIP7, NIPA2, NIPAL1, NIPBL, NIPSNAP3A, NIT1, NKAPP1, NKG7, NKIRAS1, NKIRAS2, NKRF, NKTR, NLE1, NLGN3,
NLRC3, NLRX1, NMD3, NME1, NME1-NME2, NME2, NME3, NME6, NMI, NMNAT1, NMRAL1, NMT1, NNT, NOA1, NOB1, NOC3L, NOC4L, NOCT, NOD2, NOL10, NOL11, NOL12, NOL7, NOL8, NOL9,
NOLC1, NOM1, NOP10, NOP14, NOP14-AS1, NOP16, NOP2, NOP53, NOP56, NOP58, NOP9, NOSIP, NOTCH1, NOTCH2NLA, NOVA2, NOXA1, NOXO1, NPAS4, NPAT, NPB, NPEPL1, NPL, NPLOC4, NPM1, NPM3,
NPRL2, NR1D2, NR1H2, NR1H3, NR2C1, NR2C2AP, NR3C1, NR4A2, NR6A1, NRADDP, NRAS, NRBF2, NRBP1, NRDC, NRF1, NRM, NRROS, NRXN3, NSA2, NSD1, NSD2, NSFL1C, NSL1, NSMAF, NSMCE1,
NSMCE3, NSUN2, NSUN3, NSUN4, NSUN5, NSUN6, NT5C, NT5C2, NT5C3A, NT5DC1, NT5DC2, NT5DC3, NT5E, NTM, NTRK1, NUBP1, NUCB2, NUCKS1, NUCLEOLIN, NUDCD1, NUDCD2, NUDCD3, NUDT1, NUDT15, NUDT16L1,
NUDT17, NUDT21, NUDT22, NUDT3, NUDT5, NUDT6, NUDT8, NUDT9, NUF2, NUFIP1, NUFIP2, NUMBL, NUP107, NUP153, NUP155, NUP188, NUP205, NUP210, NUP210L, NUP214, NUP35, NUP37, NUP42, NUP43, NUP54,
NUP58, NUP62, NUP85, NUP98, NUS1, NUSAP1, NUTF2, NVL, NXF1, NXT1, NXT2, OARD1, OAS2, OAZ1, OAZ2, OAZ3, OCEL1, OCIAD1, OCLN, ODAD3, ODC1, ODF2, ODR4, OFD1, OGA,
OGDH, OGFOD1, OGFOD2, OGG1, OGT, OIP5, OIP5-AS1, OLA1, OLFML3, OLMALINC, OPA1, OR2G6, OR2L13, ORAI1, ORAI3, ORC1, ORC2, ORC3, ORC4, ORC5, ORMDL1, ORMDL2, ORMDL3, OS9, OSBPL3,
OSBPL8, OSGEP, OSGEPL1, OSM, OSR2, OST4, OTUB1, OTUD6B, OTUD7B, OTULIN, OVCA2, OXA1L, OXCT1, OXLD1, OXNAD1, OXSM, OXSR1, P2RX2, P2RY11, P2RY12, P2RY6, P2RY8, P3H1, P3H2, P4HA1,
P4HB, P4HTM, PA2G4, PAAF1, PABIR1, PABIR3, PABPC1, PABPC1L, PABPC4, PABPN1, PACC1, PACS1, PACS2, PACSIN2, PAF1, PAFAH1B2, PAFAH1B3, PAFAH2, PAGR1, PAICS, PAIP2, PAK1IP1, PAK2, PALB2, PALD1,
PALS2, PAM16, PAN2, PAN3, PAN3-AS1, PANK1, PANK2, PANK3, PANX1, PAQR4, PAQR6, PAQR8, PARD6A, PARK7, PARL, PARP15, PARP2, PARP3, PARP9, PARPBP, PARVG, PATL1, PATZ1, PAX5, PAXBP1,
PAXIP1, PBLD, PBRM1, PBX2, PBX4, PBXIP1, PCBD2, PCBP1, PCBP1-AS1, PCBP2, PCCB, PCED1B, PCF11, PCGF1, PCGF2, PCID2, PCIF1, PCK2, PCM1, PCMTD1, PCNA, PCNA-AS1, PCNP, PCNT, PCNX3,
PCNX4, PCSK7, PCYT1A, PCYT2, PDAP1, PDCD1, PDCD10, PDCD1LG2, PDCD2L, PDCD4, PDCD5, PDCD6, PDCD6IP, PDCL, PDE12, PDE1B, PDE4A, PDE7A, PDE8A, PDE9A, PDF, PDIA4, PDIA6, PDIK1L, PDS5A,
PDSS2, PDXDC1, PDXP, PEA15, PEDS1, PEDS1-UBE2V1, PEF1, PEMT, PER1, PET100, PET117, PEX11B, PEX12, PEX13, PEX14, PEX16, PEX19, PEX2, PEX3, PEX39, PEX6, PFAS, PFDN2, PFDN4, PFDN5,
PFKL, PFKM, PFN4, PGAM1, PGAM2, PGAM5, PGAP1, PGAP2, PGBD2, PGBD4, PGD, PGGT1B, PGLS, PGM1, PGM2, PGP, PGRMC2, PHACTR4, PHAF1, PHAX, PHB2, PHC3, PHETA1, PHF1, PHF11,
PHF12, PHF19, PHF2, PHF21A, PHF23, PHF5A, PHF8, PHIP, PHKG2, PHLDA1, PHLPP1, PHOSPHO1, PHPT1, PHTF1, PHTF2, PI4KA, PIAS1, PIAS3, PIBF1, PICALM, PIF1, PIGB, PIGC, PIGG, PIGK,
PIGL, PIGO, PIGQ, PIGT, PIGU, PIGV, PIGW, PIGX, PIH1D1, PIK3CA, PIK3CD, PIK3CD-AS1, PIK3CG, PIK3IP1, PIK3R1, PIK3R2, PIK3R3, PIK3R5, PIK3R6, PIKFYVE, PILRB, PIM2, PIM3, PIN1, PINX1,
PIP4K2B, PIP4K2C, PIP5K1A, PIP5K1B, PIP5KL1, PISD, PITPNB, PITPNC1, PITPNM1, PJA2, PKD1L1, PKD2L2, PKIB, PKM, PKN2, PLA1A, PLA2G4F, PLA2G6, PLAA, PLAG1, PLAGL1, PLAU, PLCXD2, PLD3, PLD4,
PLD6, PLEC, PLEK, PLEKHA1, PLEKHA2, PLEKHA3, PLEKHA8P1, PLEKHB2, PLEKHG2, PLEKHG4, PLEKHH3, PLEKHJ1, PLEKHM3, PLEKHO1, PLGRKT, PLK1, PLK3, PLK4, PLOD1, PLPBP, PLPP5, PLRG1, PLSCR3, PLXNB2, PLXNC1,
PMAIP1, PMCH, PMF1, PMF1-BGLAP, PMM1, PMPCA, PMS1, PMS2, PMS2P1, PMS2P4, PMVK, PNISR, PNKD, PNKP, PNMA1, PNN, PNO1, PNP, PNPLA2, PNPLA4, PNPLA6, PNPLA7, PNPLA8, PNPT1, PNRC1,
PNRC2, POC1A, POC1B, POC1B-GALNT4, POC5, POFUT3, POFUT4, POGLUT1, POGLUT2, POGLUT3, POLA2, POLB, POLD1, POLD2, POLD3, POLD4, POLDIP3, POLE, POLE2, POLE3, POLE4, POLG, POLG2, POLH, POLI,
POLM, POLR1A, POLR1B, POLR1C, POLR1F, POLR1H, POLR2A, POLR2B, POLR2C, POLR2F, POLR2G, POLR2H, POLR2I, POLR2J4, POLR2K, POLR2L, POLR3A, POLR3B, POLR3C, POLR3D, POLR3E, POLR3G, POLR3H, POLR3K, POLRMT,
POM121C, POMP, POMT1, PON2, POP4, POP5, POP7, POR, POT1, POU2AF1, POU2F1, POU2F2, POU2F3, PPA2, PPAN, PPAN-P2RY11, PPARGC1B, PPAT, PPCDC, PPCS, PPFIA3, PPFIBP2, PPIA, PPIB, PPID,
PPIG, PPIH, PPIL2, PPIL3, PPIL4, PPM1B, PPM1D, PPM1G, PPM1K, PPM1M, PPME1, PPOX, PPP1CA, PPP1CB, PPP1R12A, PPP1R14B, PPP1R15A, PPP1R15B, PPP1R16B, PPP1R2, PPP1R35, PPP1R37, PPP1R3E, PPP1R8, PPP1R9B,
PPP2CA, PPP2CB, PPP2R1A, PPP2R3C, PPP2R5A, PPP2R5E, PPP3CB, PPP3CC, PPP3R1, PPP4C, PPP4R2, PPP4R3A, PPP4R3B, PPP6C, PPP6R1, PPP6R3, PPRC1, PPT1, PPTC7, PQBP1, PRADC1, PRAF2, PRC1, PRCP, PRDM10,
PRDM10-DT, PRDX1, PRDX2, PRDX3, PRDX5, PRELID1, PRH1-PRR4, PRICKLE4, PRIM1, PRIM2, PRIMPOL, PRKAB1, PRKAB2, PRKACA, PRKAG1, PRKCD, PRKCE, PRKCI, PRKCSH, PRKD2, PRKDC, PRKRIP1, PRLH, PRMT1, PRMT2,
PRMT2IP, PRMT3, PRMT5, PRMT7, PRMT9, PROB1, PROCA1, PRORP, PRORSD1P, PROSER1, PROSER3, PRPF3, PRPF31, PRPF38A, PRPF38B, PRPF4, PRPF40A, PRPF40B, PRPF6, PRR11, PRR14L, PRR19, PRR29, PRR7, PRRC2C,
PRRG2, PRRT2, PRRT3, PRSS27, PRXL2A, PSD, PSD4, PSEN1, PSIP1, PSMA2, PSMA3, PSMA3-AS1, PSMA4, PSMA6, PSMB10, PSMB2, PSMB3, PSMB4, PSMB7, PSMB8, PSMC2, PSMC3IP, PSMC4, PSMC5, PSMD1,
PSMD12, PSMD13, PSMD14, PSMD2, PSMD3, PSMD4, PSMD5, PSMD9, PSME1, PSME2, PSME3, PSMG1, PSMG3, PSPH, PTAR1, PTBP1, PTCD2, PTCD3, PTDSS1, PTDSS2, PTEN, PTGES2, PTGES3, PTGR2, PTK2,
PTK2B, PTK6, PTMA, PTOV1, PTP4A1, PTP4A2, PTPA, PTPN1, PTPN11, PTPN12, PTPN2, PTPN22, PTPN23, PTPN4, PTPN6, PTPN7, PTPN9, PTPRC, PTPRCAP, PTRH2, PTRHD1, PTS, PUDP, PUF60, PUM3,
PURA, PURB, PUS10, PUS3, PUS7L, PUSL1, PVRIG, PVT1, PWP1, PWP2, PWWP2A, PXK, PXMP2, PXMP4, PXT1, PYCARD, PYCR2, PYCR3, PYGM, PYGO2, PYM1, PYROXD1, QKI, QPCTL, QRICH1,
QSER1, QTRT1, R3HCC1, R3HCC1L, R3HDM1, RAB10, RAB11A, RAB11FIP1, RAB12, RAB13, RAB14, RAB18, RAB1B, RAB21, RAB24, RAB27A, RAB30, RAB33B, RAB34, RAB35, RAB3GAP1, RAB3GAP2, RAB40C, RAB43, RAB4B,
RAB4B-EGLN2, RAB5A, RAB5B, RAB5IF, RAB8A, RABEP2, RABEPK, RABGAP1, RABGAP1L, RABGEF1, RABGGTA, RABGGTB, RABIF, RABL3, RAC2, RACK1, RAD1, RAD17, RAD18, RAD23A, RAD23B, RAD50, RAD51, RAD51AP1, RAD51C,
RAD52, RAD9A, RAD9B, RAF1, RALA, RALBP1, RALGDS, RALY, RAN, RANBP1, RANBP2, RANBP3, RANBP6, RANBP9, RANGAP1, RANGRF, RAP1A, RAP2A, RAP2B, RAPGEF6, RARA, RARS1, RARS2, RASA1, RASA3,
RASAL3, RASGRF2, RASGRP1, RASSF2, RASSF5, RAVER1, RB1, RBAK, RBAK-RBAKDN, RBBP4, RBBP5, RBBP6, RBFA, RBIS, RBKS, RBL1, RBM12, RBM12B, RBM12B-AS1, RBM14, RBM14-RBM4, RBM15, RBM15B, RBM17, RBM18

Gene list: NFATC1
nuclear factor of activated T-cells, cytoplasmic, calcineurin-dependent 1. The product of this gene is a component of the nuclear factor of activated T cells DNA-binding transcription complex. This complex consists of at least two components: a preexisting cytosolic component that translocates to the nucleus upon T cell receptor (TCR) stimulation, and an inducible nuclear component. Proteins belonging to this family of transcription factors play a central role in inducible gene transcription during immune response. The product of this gene is an inducible nuclear component. It functions as a major molecular target for the immunosuppressive drugs such as cyclosporin A. Multiple alternatively spliced transcript variants encoding distinct isoforms have been identified for this gene. Different isoforms of this protein may regulate inducible expression of different cytokine genes. [provided by RefSeq, Jul 2013] (NCBI Entrez Gene Database, 4772)
Link: http://www.ncbi.nlm.nih.gov/gene/4772
